Transcription factor: CENPB (centromere protein B)
Species: Homo sapiens
Database: ChEA3, ARCHS4 co-expression library
Content: the 300 genes whose expression follows the factor's most closely across public RNA-seq samples

Co-expressed genes (300):
U2AF2, NACC1, SCRIB, AKT1, DVL1, SCAF1, SLC4A2, INTS1, TAOK2, GIPC1, PRKCSH, PTPA, GNB2, NELFB, ERF, IRAK1, TRAF7, APH1A, SLC2A4RG, CLUH, NIBAN2, KIF1C, MAZ, INPPL1, UPF1,
HDGF, SMG5, FBXL19, ZC3H7B, PRPF19, ARHGDIA, AP1S1, ZNF598, PCNX3, ZNF512B, MGAT4B, SDF4, RPS6KA4, GANAB, RAB35, PRRC2A, TRIM28, AKT1S1, SZRD1, CIC, IRF2BP1, MYO1C, EIF4G1, ACTN4, PKN1,
SBF1, LRRC59, NFE2L1, BAG6, LMNB2, ZNF865, ATXN7L3, RAB1B, MOGS, PIEZO1, PPP1R9B, BTBD2, ZNF787, CAPNS1, GRINA, CDC42BPB, YKT6, HNRNPUL1, DNAJC5, ARFGAP1, ANKRD52, HNRNPL, SART1, USP5, KLF16,
INF2, SMARCD2, ATAD3A, BLTP2, PLXNB2, UBE2M, ADAM15, BCL9L, TBC1D9B, HDLBP, OGFR, EEF2, RANGAP1, CNOT12, NOP9, FLNA, PPP6R1, MLLT1, MINK1, PKM, TMEM259, SH3BP5L, CEP170B, SEPTIN9, ANAPC2,
ARF3, LZTS2, PPP1R12C, PES1, TNRC18, ZNF768, CHMP4B, NUCB1, SH3GL1, REPIN1, NCOR2, PPP1R14B, RAD23B, SENP3, MAP7D1, CHPF2, PRR12, MAP2K2, P4HB, LAMP1, ATN1, BCAR1, LSM14B, MYH9, PLEKHM2,
CAPN15, CD151, SEC61A1, UBTF, KDM5C, MTA2, HNRNPUL2-BSCL2, FLII, ESRRA, FAM120A, RAI1, CARM1, PRKACA, B4GALT2, STRN4, MAFK, INCENP, GCN1, RAB5C, GNB1, MPRIP, SYDE1, PLEC, PIK3R2, VARS1,
ZDHHC8, CANT1, NEURL4, WIZ, SLC27A4, SNRNP70, LASP1, MTA1, GIT1, LRFN4, G6PD, RNF187, ABL1, PLCB3, PNPLA6, CLPTM1, EIF3B, PSMD3, ERGIC1, SLC25A10, NCLN, CLCN7, NHERF2, SLC39A7, DAPK3,
CSNK1G2, CTDNEP1, BOP1, PTPN23, SKI, RNF40, ISY1-RAB43, CUEDC1, GSK3A, FAM168B, SREBF1, REXO1, RAVER1, SH3GLB2, MBD3, FBRSL1, SUPT6H, MTSS2, DDX54, TLE5, PGAP6, DAZAP1, FBRS, CORO1B, SLC52A2,
NDST1, LRP3, STK11, GTF3C1, SACK1H, MYBBP1A, SEC16A, EPN1, SCYL1, CPSF1, TFE3, AP3D1, TSSK5P, ZDHHC5, ITPK1, TPD52L2, NMTRS-TGA3-1, IGHD1-1, IGHD1-14, IGHD1-20, IGHD1-26, IGHD1-7, IGHD1OR15-1A, IGHD1OR15-1B, IGHD2-21,
IGHD4-11, IGHD4-17, IGHD4-23, IGHD4-4, IGHD4OR15-4A, IGHD4OR15-4B, IGHD5-12, IGHD5-18, IGHD5-24, IGHD5-5, IGHD5OR15-5A, IGHD5OR15-5B, IGHD6-13, IGHD6-19, IGHD6-25, IGHD6-6, IGHD7-27, IGHVIII-22-2, TRBD1, TRDD1, TRDD2, TRDD3, ELOCP4, TRIM60P10Y, AGRN,
IGHD3OR15-3A, IGHD3OR15-3B, TSPY21P, SYMPK, ELOCP13, TELO2, DNM2, UBA1, LMF2, INO80E, LONP1, KRTAP5-14P, DUS1L, ZMIZ2, YWHAEP2, ZNF358, CIZ1, GNA11, DLST, CALR, TSPY16P, DYNLL2, MTND3P3, ALYREF, PYGB,
PFKL, SBNO2, FKBP10, AP2A1, PKD1P1, IGHD2OR15-2A, IGHD2OR15-2B, HIRA, PHRF1, UBE2Z, RXRA, PIP5K1C, ELOCP9, TMEM184B, GATAD2A, CAPN1, GPC1, CHPF, PLXNA1, PPDPF, MAPKAPK2, LRP5, PTMS, TKT, CDY8P
